Organism: Mus musculus
Source: Gene Ontology annotations
Aspect: molecular function
Evidence codes: IBA biological aspect of ancestor; IDA direct assay; IEA electronic annotation; IMP mutant phenotype; ISO sequence orthology; ISS sequence or structural similarity

Genes annotated directly (2):
- Slc23a1 (solute carrier family 23 (nucleobase transporters), member 1): enables, IDA PMID:36749388; ISS; IBA; ISO; 1 more
- Slc23a2 (solute carrier family 23 (nucleobase transporters), member 2): enables, IMP PMID:11984597; ISS; IBA; ISO; 2 more

GO term: L-ascorbate:sodium symporter activity
Enables the transfer of a solute or solutes from one side of a membrane to the other according to the reaction: L-ascorbate(out) + Na+(out) = L-ascorbate(in) + Na+(in).
Identifier: GO:0008520
Parent terms: is a organic acid:sodium symporter activity; is a carbohydrate:monoatomic cation symporter activity; is a monosaccharide transmembrane transporter activity; is a carboxylic acid transmembrane transporter activity
